Organism: Mus musculus
Source: Gene Ontology annotations
Aspect: biological process
Evidence codes: IMP mutant phenotype

Genes annotated directly (1):
- Lamb2 (laminin, beta 2): acts upstream of or within, IMP (results in development of glomerular tuft) PMID:16886065; IMP (results in development of glomerular tuft) PMID:7670489

GO term: metanephric glomerular basement membrane development
The process whose specific outcome is the progression of the metanephric glomerular basement membrane over time, from its formation to the mature structure. The metanephric glomerular basement membrane is the basal laminal portion of the metanephric glomerulus which performs the actual filtration.
Identifier: GO:0072274
Parent terms: is a glomerular basement membrane development; part of metanephric glomerulus development
